Organism: Mus musculus
Source: Alliance of Genome Resources disease annotations
Evidence codes: IEA electronic annotation

Associated genes (1):
- Agk (acylglycerol kinase): implicated via orthology, IEA based on AGK (Hsa)

Disease: cataract 38
A cataract that has material basis in homozygous mutation in the AGK gene on chromosome 7q34.
Identifier: DOID:0110245
Synonyms: AGK-related disorder; AGK-related disorders; CATARACT, AUTOSOMAL RECESSIVE CONGENITAL 5; CATC5; CTRCT38
Parent terms: is a autosomal recessive disease; is a cataract
